lipoprotein particle binding
Macaca mulatta, Gene Ontology annotations

Binding to a lipoprotein particle. A lipoprotein particle, also known as a lipoprotein, is a clathrate complex consisting of a lipid enwrapped in a protein host without covalent binding in such a way that the complex has a hydrophilic outer surface consisting of all the protein and the polar ends of any phospholipids.

Identifier: GO:0071813
Synonyms: plasma lipoprotein particle binding
Parent terms: is a protein-lipid complex binding
Child terms with annotated genes: high-density lipoprotein particle binding (6); low-density lipoprotein particle binding (16); very-low-density lipoprotein particle binding (4); chylomicron binding (1)
Aspect: molecular function
Evidence codes: IEA electronic annotation

Genes annotated directly: enables, IEA (6):
CD36, TREM2, APOA1, LPL, CDH13, APOE

Further genes annotated to more specific terms (16):
APOA2, COLEC12, CRP, GPIHBP1, LDLR, MSR1, PCSK9, PLTP, SAMD1, SCARB1, SCARF1, SORL1, STAB1, STAB2, THBS1, VLDLR
